# AT5G61620 binding targets (part 1 of 2)

Organism: Arabidopsis thaliana
Source: Plant Cistrome DAP-seq (O'Malley et al. 2016)
Assay: DAP-seq on PCR-amplified, unmethylated leaf genomic DNA
Peaks: 12433
Target rule: peak summit from 1,000 bp upstream to 200 bp downstream of the gene start

Genes with a peak near their start (3689):
2-Cys Prx B, 3BETAHSD/D1, 5PTASE11, A/N-InvD, AAE1, AAE14, AAE2, AAE5, AAP8, AAPT1, AARE, ABA1, ABA4, ABAP1, ABCF1, ABCG30, ABCG32, ABCG42, ABCG43, ABCG8, ABCG9, ABCI1, ABCI20, ABF1, ABF2,
ABF4, ABH1, ABP1, ABS2, ACA2, ACA5, ACAT2, ACBP6, ACD11, ACD6, ACHT4, ACHT5, ACO3, ACP4, ACR10, ACR9, ACS4, ACS7, ACT9, ACX1, ACX2, ACX3, ACX4, ACX5, ADCL,
ADF11, ADF2, ADNT1, ADR1, ADT5, AFB2, AFB4, AFB5, AGL20, AGL30, AGL41, AGL42, AGL85, AGL95, AGP16, AGP18, AGP21, AGP30, AGP9, AHL19, AHP2, AIG1, AIG2L, AIL6, AIL7,
AIRP1, AIRP2, AK-HSDH II, AK-LYS1, AKINBETA1, AKR2, AL4, ALA1, ALAAT2, ALB1, ALDH2B7, ALDH6B2, ALN, ALPHA DOX2, ALY3, AMI1, AMY3, ANK, AO1, AOC2, AOR, APC11, APC6, APE2, APG1,
APG10, APG12B, APG2, APG7, APK4, APL4, APO1, APS1, APS4, AR781, ARA1, ARAD1, ARCK1, ARFB1B, ARGAH1, ARI11, ARI16, ARI8, ARL, ARLA1B, ARP9, ARR11, ARR3, ARR9, ASAT1,
ASD1, ASE3, ASN1, AT-HSFA5, AT1G01170, AT1G01180, AT1G01240, AT1G01490, AT1G02060, AT1G02380, AT1G02540, AT1G02550, AT1G02610, AT1G02620, AT1G02760, AT1G02952, AT1G02965, AT1G03100, AT1G03103, AT1G03220, AT1G03320, AT1G03610, AT1G03687, AT1G03710, AT1G03720,
AT1G04040, AT1G04360, AT1G04390, AT1G04420, AT1G04470, AT1G04480, AT1G04500, AT1G04555, AT1G04625, AT1G04778, AT1G04830, AT1G05060, AT1G05085, AT1G05150, AT1G05291, AT1G05310, AT1G05540, AT1G05550, AT1G05562, AT1G05577, AT1G05770, AT1G05780, AT1G05790, AT1G05990, AT1G06050,
AT1G06148, AT1G06630, AT1G06645, AT1G06890, AT1G06925, AT1G06930, AT1G07040, AT1G07210, AT1G07220, AT1G07310, AT1G07700, AT1G07750, AT1G07795, AT1G07985, AT1G08005, AT1G08350, AT1G08590, AT1G09130, AT1G09157, AT1G09330, AT1G09400, AT1G09460, AT1G09500, AT1G09750, AT1G09890,
AT1G09900, AT1G10000, AT1G10150, AT1G10380, AT1G10580, AT1G10586, AT1G10610, AT1G10657, AT1G10660, AT1G10740, AT1G10747, AT1G10770, AT1G10980, AT1G11090, AT1G11125, AT1G11175, AT1G11230, AT1G11572, AT1G11660, AT1G11700, AT1G11920, AT1G12030, AT1G12190, AT1G12230, AT1G12310,
AT1G12320, AT1G12440, AT1G12451, AT1G12460, AT1G12470, AT1G12960, AT1G13230, AT1G13340, AT1G13460, AT1G13530, AT1G13609, AT1G13650, AT1G13680, AT1G13720, AT1G13810, AT1G13920, AT1G14130, AT1G14200, AT1G14205, AT1G14210, AT1G14260, AT1G14315, AT1G14518, AT1G14930, AT1G14940,
AT1G14950, AT1G15002, AT1G15010, AT1G15015, AT1G15045, AT1G15120, AT1G15175, AT1G15180, AT1G15290, AT1G15330, AT1G15610, AT1G15650, AT1G15800, AT1G15810, AT1G15830, AT1G15890, AT1G16022, AT1G16040, AT1G16080, AT1G16100, AT1G16350, AT1G16450, AT1G16790, AT1G16840, AT1G17147,
AT1G17345, AT1G17400, AT1G17410, AT1G17450, AT1G17540, AT1G17545, AT1G17620, AT1G17820, AT1G17850, AT1G17860, AT1G18060, AT1G18382, AT1G18485, AT1G18720, AT1G18830, AT1G18950, AT1G18990, AT1G19060, AT1G19070, AT1G19200, AT1G19397, AT1G19530, AT1G19600, AT1G19660, AT1G19750,
AT1G20430, AT1G20490, AT1G20600, AT1G20691, AT1G20735, AT1G20800, AT1G20810, AT1G20967, AT1G20970, AT1G21340, AT1G21380, AT1G21480, AT1G21500, AT1G21610, AT1G21695, AT1G21722, AT1G21738, AT1G21780, AT1G21830, AT1G21835, AT1G21920, AT1G22065, AT1G22067, AT1G22110, AT1G22120,
AT1G22330, AT1G22440, AT1G22630, AT1G22651, AT1G23050, AT1G23160, AT1G23170, AT1G23230, AT1G23350, AT1G23390, AT1G23650, AT1G23670, AT1G23850, AT1G24130, AT1G24200, AT1G24250, AT1G24256, AT1G24300, AT1G24405, AT1G24420, AT1G25230, AT1G25300, AT1G26220, AT1G26470, AT1G26520,
AT1G26580, AT1G26680, AT1G26720, AT1G26771, AT1G26773, AT1G26800, AT1G26815, AT1G26900, AT1G26916, AT1G26930, AT1G27050, AT1G27110, AT1G27270, AT1G27290, AT1G27930, AT1G28090, AT1G28100, AT1G28180, AT1G28240, AT1G28260, AT1G28304, AT1G28327, AT1G28530, AT1G28815, AT1G28980,
AT1G28990, AT1G29070, AT1G29100, AT1G29250, AT1G29480, AT1G29600, AT1G29640, AT1G29730, AT1G29965, AT1G29980, AT1G30070, AT1G30475, AT1G30515, AT1G30670, AT1G30710, AT1G30720, AT1G30845, AT1G30890, AT1G31040, AT1G31240, AT1G31270, AT1G31335, AT1G31660, AT1G31760, AT1G31835,
AT1G31990, AT1G32030, AT1G32090, AT1G32160, AT1G32172, AT1G32280, AT1G32630, AT1G32970, AT1G32975, AT1G33050, AT1G33080, AT1G33100, AT1G33420, AT1G33600, AT1G33700, AT1G33780, AT1G33810, AT1G34041, AT1G34047, AT1G34070, AT1G34095, AT1G34200, AT1G34220, AT1G34315, AT1G34380,
AT1G34500, AT1G34575, AT1G34580, AT1G34770, AT1G35170, AT1G35180, AT1G35190, AT1G35430, AT1G35614, AT1G35710, AT1G35880, AT1G36150, AT1G36675, AT1G36920, AT1G36922, AT1G36992, AT1G42960, AT1G42980, AT1G43690, AT1G44094, AT1G44830, AT1G45163, AT1G45234, AT1G47280, AT1G47380,
AT1G47730, AT1G47740, AT1G47830, AT1G48090, AT1G48170, AT1G48325, AT1G48390, AT1G48490, AT1G48530, AT1G48540, AT1G48598, AT1G48780, AT1G48990, AT1G49010, AT1G49260, AT1G49280, AT1G49290, AT1G49405, AT1G49570, AT1G49650, AT1G49920, AT1G49930, AT1G50040, AT1G50050, AT1G50190,
AT1G50270, AT1G50380, AT1G50410, AT1G50470, AT1G50659, AT1G50660, AT1G50890, AT1G50930, AT1G50980, AT1G51040, AT1G51120, AT1G51130, AT1G51400, AT1G51480, AT1G51560, AT1G51650, AT1G52050, AT1G52100, AT1G52155, AT1G52200, AT1G52220, AT1G52342, AT1G52710, AT1G52720, AT1G52780,
AT1G52820, AT1G52860, AT1G52870, AT1G52905, AT1G53025, AT1G53163, AT1G53420, AT1G53550, AT1G53560, AT1G53610, AT1G53760, AT1G53790, AT1G54220, AT1G54260, AT1G55152, AT1G55170, AT1G55475, AT1G55790, AT1G56040, AT1G56050, AT1G56220, AT1G56230, AT1G56500, AT1G57600, AT1G57775,
AT1G57850, AT1G58245, AT1G59570, AT1G59800, AT1G59880, AT1G59920, AT1G60000, AT1G60060, AT1G60070, AT1G60320, AT1G60340, AT1G60750, AT1G60913, AT1G61065, AT1G61165, AT1G61780, AT1G61860, AT1G61970, AT1G61980, AT1G62030, AT1G62210, AT1G62250, AT1G62290, AT1G62320, AT1G62410,
AT1G62780, AT1G63105, AT1G63210, AT1G63295, AT1G63340, AT1G63550, AT1G63560, AT1G63590, AT1G63600, AT1G63790, AT1G64010, AT1G64260, AT1G64290, AT1G64490, AT1G64510, AT1G64580, AT1G64610, AT1G64870, AT1G65200, AT1G65270, AT1G65342, AT1G65990, AT1G66000, AT1G66235, AT1G66300,
AT1G66310, AT1G66345, AT1G66460, AT1G66690, AT1G66790, AT1G67410, AT1G67420, AT1G67480, AT1G67510, AT1G67590, AT1G67820, AT1G67865, AT1G67900, AT1G68140, AT1G68220, AT1G68230, AT1G68250, AT1G68400, AT1G68490, AT1G68580, AT1G68845, AT1G68950, AT1G69000, AT1G69090, AT1G69485,
AT1G69510, AT1G69610, AT1G69630, AT1G69800, AT1G69860, AT1G70190, AT1G70270, AT1G70400, AT1G70450, AT1G70680, AT1G70770, AT1G70780, AT1G70782, AT1G70820, AT1G70949, AT1G70990, AT1G71250, AT1G71866, AT1G71970, AT1G72010, AT1G72060, AT1G72070, AT1G72200, AT1G72570, AT1G72640,
AT1G72645, AT1G72820, AT1G73200, AT1G73230, AT1G73480, AT1G73610, AT1G73630, AT1G73710, AT1G73750, AT1G73850, AT1G73920, AT1G74070, AT1G74250, AT1G74470, AT1G74490, AT1G74570, AT1G74580, AT1G74830, AT1G74929, AT1G75090, AT1G75260, AT1G75340, AT1G75360, AT1G75460, AT1G75550,
AT1G75590, AT1G75640, AT1G75650, AT1G75960, AT1G76110, AT1G76140, AT1G76170, AT1G76290, AT1G76380, AT1G76600, AT1G76955, AT1G77020, AT1G77040, AT1G77100, AT1G77480, AT1G77700, AT1G77885, AT1G77932, AT1G77940, AT1G78010, AT1G78060, AT1G78170, AT1G78180, AT1G78265, AT1G78450,
AT1G78470, AT1G78740, AT1G78750, AT1G78760, AT1G78820, AT1G78830, AT1G78850, AT1G78860, AT1G78865, AT1G78880, AT1G78882, AT1G78890, AT1G79060, AT1G79150, AT1G79390, AT1G79980, AT1G79990, AT1G80200, AT1G80780, AT1G80870, AT1G80890, AT1G80950, AT1G80960, AT1G80970, AT2G01010,
AT2G01023, AT2G01060, AT2G01070, AT2G01220, AT2G01310, AT2G01330, AT2G01560, AT2G01755, AT2G01810, AT2G02290, AT2G02400, AT2G02410, AT2G02590, AT2G02840, AT2G03280, AT2G03290, AT2G03630, AT2G03750, AT2G03933, AT2G04034, AT2G04190, AT2G04220, AT2G04495, AT2G04500, AT2G04790,
AT2G04845, AT2G04850, AT2G04865, AT2G04900, AT2G04910, AT2G05160, AT2G05320, AT2G05330, AT2G05510, AT2G05540, AT2G05645, AT2G05970, AT2G06166, AT2G06906, AT2G07140, AT2G07200, AT2G07290, AT2G08986, AT2G09388, AT2G09838, AT2G10920, AT2G10921, AT2G10970, AT2G10975, AT2G11200,
AT2G11778, AT2G11891, AT2G12405, AT2G13547, AT2G13690, AT2G14045, AT2G15340, AT2G15360, AT2G15560, AT2G15670, AT2G15740, AT2G15950, AT2G15960, AT2G16015, AT2G16050, AT2G16190, AT2G16225, AT2G16250, AT2G16380, AT2G16630, AT2G17033, AT2G17630, AT2G17660, AT2G17880, AT2G18400,
AT2G18490, AT2G18670, AT2G18750, AT2G18840, AT2G18940, AT2G18980, AT2G19180, AT2G19340, AT2G19350, AT2G19730, AT2G19890, AT2G20050, AT2G20170, AT2G20350, AT2G20515, AT2G20595, AT2G20597, AT2G20760, AT2G20921, AT2G21010, AT2G21110, AT2G21180, AT2G21185, AT2G21187, AT2G21210,
AT2G21250, AT2G21530, AT2G21580, AT2G21690, AT2G22145, AT2G22426, AT2G22482, AT2G22580, AT2G22650, AT2G22790, AT2G22821, AT2G22880, AT2G22955, AT2G23020, AT2G23093, AT2G23118, AT2G23149, AT2G23230, AT2G23790, AT2G23970, AT2G24240, AT2G24530, AT2G24550, AT2G24670, AT2G24696,
AT2G24780, AT2G24830, AT2G24834, AT2G25120, AT2G25280, AT2G25330, AT2G25400, AT2G25410, AT2G25565, AT2G25590, AT2G25605, AT2G25640, AT2G25697, AT2G25780, AT2G25830, AT2G25890, AT2G26030, AT2G26500, AT2G26600, AT2G26695, AT2G27200, AT2G27229, AT2G27535, AT2G27650, AT2G27730,
AT2G27740, AT2G27770, AT2G27780, AT2G27950, AT2G28030, AT2G28120, AT2G28200, AT2G28220, AT2G28426, AT2G28600, AT2G28680, AT2G28720, AT2G28790, AT2G29263, AT2G29290, AT2G29300, AT2G29310, AT2G29340, AT2G29590, AT2G29628, AT2G30180, AT2G30530, AT2G30600, AT2G30620, AT2G30700,
AT2G30740, AT2G31005, AT2G31141, AT2G31150, AT2G31218, AT2G31220, AT2G31410, AT2G31790, AT2G31820, AT2G31940, AT2G31945, AT2G31990, AT2G32360, AT2G32470, AT2G32500, AT2G32550, AT2G32820, AT2G32870, AT2G33051, AT2G33160, AT2G33255, AT2G33430, AT2G33640, AT2G33793, AT2G33930,
AT2G33940, AT2G34000, AT2G34185, AT2G34315, AT2G34340, AT2G34460, AT2G34580, AT2G34610, AT2G34620, AT2G34840, AT2G35070, AT2G35080, AT2G35090, AT2G35170, AT2G35680, AT2G35850, AT2G36470, AT2G36500, AT2G36770, AT2G36835, AT2G36860, AT2G36916, AT2G37035, AT2G37220, AT2G37370,
AT2G37470, AT2G37580, AT2G37750, AT2G37820, AT2G37870, AT2G37900, AT2G37960, AT2G37990, AT2G38000, AT2G38250, AT2G38410, AT2G38420, AT2G38450, AT2G38480, AT2G38570, AT2G38580, AT2G38600, AT2G38690, AT2G38790, AT2G38870, AT2G38950, AT2G39000, AT2G39170, AT2G39410, AT2G39560,
AT2G39640, AT2G39710, AT2G39850, AT2G39920, AT2G39975, AT2G40004, AT2G40110, AT2G40500, AT2G40560, AT2G40570, AT2G40815, AT2G40910, AT2G40935, AT2G41120, AT2G41130, AT2G41250, AT2G41390, AT2G41600, AT2G41610, AT2G41730, AT2G41790, AT2G41840, AT2G41970, AT2G41980, AT2G41990,
AT2G42150, AT2G42180, AT2G42190, AT2G42390, AT2G42470, AT2G42640, AT2G42720, AT2G42730, AT2G42835, AT2G42860, AT2G42900, AT2G42955, AT2G43030, AT2G43261, AT2G43270, AT2G43320, AT2G43465, AT2G43500, AT2G43535, AT2G43540, AT2G43740, AT2G43760, AT2G43880, AT2G44020, AT2G44030,
AT2G44120, AT2G44430, AT2G44730, AT2G44735, AT2G44920, AT2G45710, AT2G46192, AT2G46220, AT2G46250, AT2G46375, AT2G46550, AT2G46670, AT2G46810, AT2G46910, AT2G46995, AT2G47120, AT2G47330, AT2G47340, AT2G47670, AT2G48000, AT2G48075, AT2G48090, AT2G48100, AT3G01190, AT3G01202,
AT3G01260, AT3G01313, AT3G01316, AT3G01326, AT3G01750, AT3G01800, AT3G02100, AT3G02490, AT3G02555, AT3G02560, AT3G02640, AT3G02645, AT3G02650, AT3G02750, AT3G03000, AT3G03040, AT3G03060, AT3G03150, AT3G03700, AT3G03776, AT3G04000, AT3G04184, AT3G04270, AT3G04560, AT3G04590,
AT3G04600, AT3G04721, AT3G05100, AT3G05150, AT3G05250, AT3G05425, AT3G05430, AT3G05500, AT3G05550, AT3G05620, AT3G05625, AT3G05730, AT3G05741, AT3G05746, AT3G05755, AT3G05860, AT3G05910, AT3G05950, AT3G06070, AT3G06150, AT3G06240, AT3G06390, AT3G06545, AT3G06690, AT3G06710,
AT3G06840, AT3G06868, AT3G06880, AT3G07030, AT3G07070, AT3G07200, AT3G07270, AT3G07310, AT3G07340, AT3G07400, AT3G07550, AT3G07660, AT3G07670, AT3G07750, AT3G08762, AT3G08810, AT3G08890, AT3G09000, AT3G09020, AT3G09032, AT3G09035, AT3G09470, AT3G09480, AT3G09490, AT3G09580,
AT3G09585, AT3G09590, AT3G09620, AT3G09630, AT3G09850, AT3G09860, AT3G09863, AT3G09990, AT3G10020, AT3G10350, AT3G10405, AT3G10860, AT3G10910, AT3G10912, AT3G11395, AT3G11420, AT3G11460, AT3G11773, AT3G11780, AT3G11800, AT3G11870, AT3G12290, AT3G12345, AT3G12350, AT3G12460,
AT3G12775, AT3G12830, AT3G12930, AT3G13040, AT3G13061, AT3G13062, AT3G13120, AT3G13140, AT3G13229, AT3G13350, AT3G13433, AT3G13435, AT3G13437, AT3G13500, AT3G13590, AT3G13662, AT3G13672, AT3G13677, AT3G13700, AT3G13800, AT3G14120, AT3G14140, AT3G14185, AT3G14190, AT3G14240,
AT3G14430, AT3G14595, AT3G14710, AT3G14730, AT3G14910, AT3G14981, AT3G15290, AT3G15440, AT3G15450, AT3G15518, AT3G15530, AT3G15570, AT3G15585, AT3G15604, AT3G15630, AT3G15920, AT3G16120, AT3G16220, AT3G16310, AT3G16350, AT3G16432, AT3G16680, AT3G17070, AT3G17090, AT3G17100,
AT3G17370, AT3G17570, AT3G17712, AT3G17845, AT3G18170, AT3G18350, AT3G18420, AT3G18430, AT3G18450, AT3G19070, AT3G19080, AT3G19200, AT3G19360, AT3G19470, AT3G19480, AT3G19515, AT3G19520, AT3G19540, AT3G19610, AT3G19615, AT3G19660, AT3G19663, AT3G19920, AT3G20230, AT3G20240,
AT3G20280, AT3G20362, AT3G20365, AT3G20395, AT3G20530, AT3G20555, AT3G20557, AT3G20650, AT3G20655, AT3G20760, AT3G21330, AT3G21400, AT3G21460, AT3G21465, AT3G21490, AT3G21650, AT3G21950, AT3G21960, AT3G22030, AT3G22050, AT3G22057, AT3G22210, AT3G22240, AT3G22421, AT3G22430,
AT3G22470, AT3G22550, AT3G22570, AT3G23040, AT3G23080, AT3G23245, AT3G23270, AT3G23360, AT3G23370, AT3G23480, AT3G23700, AT3G23760, AT3G23770, AT3G23850, AT3G23880, AT3G23950, AT3G23970, AT3G24080, AT3G24130, AT3G24250, AT3G24420, AT3G24516, AT3G24518, AT3G24542, AT3G24870,
AT3G25080, AT3G25290, AT3G25640, AT3G25790, AT3G25810, AT3G25910, AT3G26020, AT3G26100, AT3G26560, AT3G26561, AT3G26720, AT3G26747, AT3G26750, AT3G26760, AT3G26855, AT3G26860, AT3G26920, AT3G27210, AT3G27870, AT3G27906, AT3G28040, AT3G28216, AT3G28220, AT3G28260, AT3G28450,
AT3G28480, AT3G28600, AT3G28870, AT3G28880, AT3G28900, AT3G28990, AT3G29010, AT3G29060, AT3G29240, AT3G29270, AT3G29430, AT3G29633, AT3G29639, AT3G29830, AT3G30390, AT3G30768, AT3G30769, AT3G30770, AT3G30845, AT3G33528, AT3G33530, AT3G41979, AT3G42380, AT3G42780, AT3G42850,
AT3G42970, AT3G43240, AT3G43630, AT3G43710, AT3G43750, AT3G44120, AT3G44235, AT3G44713, AT3G44810, AT3G45110, AT3G45242, AT3G45252, AT3G45410, AT3G45580, AT3G45670, AT3G45673, AT3G45990, AT3G46080, AT3G46240, AT3G46260, AT3G46270, AT3G46370, AT3G46450, AT3G46610, AT3G46700,
AT3G46850, AT3G46901, AT3G46960, AT3G47160, AT3G47341, AT3G47800, AT3G47840, AT3G48120, AT3G48185, AT3G48200, AT3G48208, AT3G48410, AT3G48420, AT3G48640, AT3G48710, AT3G48830, AT3G49307, AT3G49320, AT3G49330, AT3G49410, AT3G49610, AT3G49640, AT3G50040, AT3G50120, AT3G50123,
AT3G50300, AT3G50337, AT3G50674, AT3G51000, AT3G51057, AT3G51075, AT3G51171, AT3G51230, AT3G51250, AT3G51320, AT3G51325, AT3G51660, AT3G51730, AT3G51930, AT3G52060, AT3G52070, AT3G52105, AT3G52510, AT3G52565, AT3G52570, AT3G52680, AT3G52742, AT3G52790, AT3G52941, AT3G52950,
AT3G52960, AT3G53040, AT3G53190, AT3G53365, AT3G53370, AT3G53550, AT3G53668, AT3G53670, AT3G53770, AT3G53775, AT3G53810, AT3G53850, AT3G54210, AT3G54500, AT3G54510, AT3G54680, AT3G54880, AT3G55020, AT3G55240, AT3G55430, AT3G55485, AT3G55573, AT3G55640, AT3G55870, AT3G56060,
AT3G56350, AT3G56360, AT3G56460, AT3G56480, AT3G56580, AT3G56610, AT3G56870, AT3G56880, AT3G56890, AT3G56920, AT3G57360, AT3G57750, AT3G57760, AT3G57880, AT3G57950, AT3G57970, AT3G58035, AT3G58140, AT3G58150, AT3G58200, AT3G58280, AT3G58300, AT3G58320, AT3G58390, AT3G58690,
AT3G58700, AT3G58795, AT3G58900, AT3G58920, AT3G58950, AT3G59040, AT3G59070, AT3G59120, AT3G59180, AT3G59230, AT3G59300, AT3G59340, AT3G59350, AT3G59480, AT3G59580, AT3G59620, AT3G59660, AT3G59670, AT3G59730, AT3G59940, AT3G60370, AT3G60420, AT3G60560, AT3G60647, AT3G60650,
AT3G60710, AT3G60790, AT3G60972, AT3G61180, AT3G61210, AT3G61389, AT3G61390, AT3G61680, AT3G61763, AT3G61900, AT3G61950, AT3G62010, AT3G62060, AT3G62070, AT3G62080, AT3G62280, AT3G62285, AT3G62360, AT3G62400, AT3G62540, AT3G62550, AT3G62570, AT3G62930, AT3G62940, AT3G62950,
AT3G63090, AT3G63210, AT3G66652, AT4G00234, AT4G00238, AT4G00305, AT4G00600, AT4G00695, AT4G00880, AT4G01000, AT4G01030, AT4G01090, AT4G01130, AT4G01140, AT4G01170, AT4G01330, AT4G01335, AT4G01460, AT4G01516, AT4G01533, AT4G01640, AT4G01960, AT4G02180, AT4G02210, AT4G02220,
AT4G02300, AT4G02400, AT4G02482, AT4G02620, AT4G02630, AT4G02733, AT4G02930, AT4G03038, AT4G03113, AT4G03120, AT4G03165, AT4G03170, AT4G03590, AT4G03811, AT4G03965, AT4G04190, AT4G04340, AT4G04404, AT4G05070, AT4G05071, AT4G05170, AT4G05220, AT4G05230, AT4G05250, AT4G05350,
AT4G05460, AT4G06583, AT4G06639, AT4G08160, AT4G08270, AT4G08345, AT4G08360, AT4G08395, AT4G08406, AT4G08410, AT4G08460, AT4G08530, AT4G08630, AT4G08640, AT4G08670, AT4G08691, AT4G08790, AT4G08949, AT4G09012, AT4G09070, AT4G09530, AT4G09560, AT4G09647, AT4G09840, AT4G09850,
AT4G10080, AT4G10170, AT4G10270, AT4G10370, AT4G10470, AT4G10490, AT4G10500, AT4G10790, AT4G10815, AT4G10950, AT4G11000, AT4G11190, AT4G11355, AT4G11393, AT4G11400, AT4G11770, AT4G11810, AT4G11985, AT4G11990, AT4G12090, AT4G12100, AT4G12410, AT4G12530, AT4G12590, AT4G12600,
AT4G12740, AT4G12810, AT4G12840, AT4G12850, AT4G12950, AT4G12980, AT4G13263, AT4G13370, AT4G13495, AT4G13505, AT4G13575, AT4G13600, AT4G13790, AT4G13970, AT4G14060, AT4G14165, AT4G14170, AT4G14200, AT4G14260, AT4G14270, AT4G14272, AT4G14342, AT4G14345, AT4G14490, AT4G14500,
AT4G14520, AT4G14530, AT4G14720, AT4G14780, AT4G14820, AT4G14930, AT4G14990, AT4G15050, AT4G15390, AT4G15430, AT4G15660, AT4G15820, AT4G15830, AT4G15940, AT4G16024, AT4G16270, AT4G16330, AT4G16355, AT4G16410, AT4G16444, AT4G16450, AT4G16563, AT4G16580, AT4G16630, AT4G16840

Family: MYBrelated
Product: myb-like transcription factor family protein
GEO sample: GSM1925500
